Organism: Drosophila melanogaster
Source: Alliance of Genome Resources curated wild-type expression

Genes expressed here (4):
- ap (apterous): (embryonic stage, transcript expression) PMID:1349545
- arm (armadillo): (embryonic stage 13, immunohistochemistry) PMID:2225066
- Srrm1 (Serine-arginine repetitive matrix 1): (embryonic stage 14, immunohistochemistry) PMID:24907259; (embryonic stage 13, immunohistochemistry) PMID:24907259
- tsh (teashirt): (embryonic stage, transcript expression) PMID:1846092; (embryonic stage, in situ reporter) PMID:1846092

Further genes annotated to more specific terms (8):
bab1, dsb, Gdap1, hry, kcc, NKCC, Plod, tnc

Structure: embryonic/larval anus
Posterior opening of the embryonic/larval hindgut.
Identifier: FBbt:00001893
Synonyms: larval anus
Parent terms: is a anus; part of embryonic/larval rectum
Child terms with annotated genes: embryonic/larval anal pad (8)
